latrotoxin receptor activity
Macaca mulatta, Gene Ontology annotations

Combining with alpha-latrotoxin, a potent presynaptic neurotoxin, and transmitting the signal from one side of the membrane to the other to initiate a change in cell activity.

Identifier: GO:0016524
Parent terms: is a transmembrane signaling receptor activity
Aspect: molecular function
Evidence codes: IBA biological aspect of ancestor

Genes annotated directly (1):
- ADGRL1 (adhesion G protein-coupled receptor L1): enables, IBA
